Common origin of the right brachiocephalic artery and left common carotid artery
Homo sapiens, Human Phenotype Ontology gene annotations

The left common carotid artery has a common origin with the innominate artery.

Identifier: HP:0011589
Synonyms: Common brachiocephalic trunk
Parent terms: is a Abnormal branching pattern of the aortic arch

Genes with this phenotype in their diseases (1):
- EMILIN1 (elastin microfibril interfacer 1): arterial tortuosity-bone fragility syndrome (OMIM:620908, 1/6)
